# ZNF114 (zinc finger protein 114)

Organism: Homo sapiens
Source: ChEA3 tissue library, skin
Content: genes co-expressed with the factor in samples of this tissue

Co-expressed genes (300):
AL354828.2, INGX, RHBG, AC092933.4, RP11-346I3.2, ELOCP33, CATSPERG, GFI1B, IZUMO2, BNIP3P28, HAMP, CTD-2521M24.4, LRMDA, TMEM266, HAP1, RP11-515E23.1, TMEM105, ATP1A4, SCIMP, CABP4, TMEM145, MRPS17P1, CTC-281F24.3, ABHD1, PDE6B,
AC111200.2, SMIM31, CREG2, CEACAM22P, PDZD7, ZNF620, STMND1, KCNG4, AL645728.1, RP3-499B10.3, CD22, PSPN, AC004953.1, CYP1A2, NLRP12, AC005086.2, AC110926.4, BEND2, RSPH10B2, OLA1P2, RP11-124D2.7, AMD1P4, DYDC1, AL353898.1, MAST1,
RP11-229P13.2, AC016712.1, RP11-820K3.3, FCRL2, Z97634.3, RP11-347C12.3, AC069542.1, RP11-270M14.1, AL691477.1, CMB9-22P13.1, ACTG1P9, E2F3P2, AC093826.1, ADGRD2, SLC26A8, RP11-58E21.1, HMGB1P39, SRARP, FBXL18, SPIB, ZNF713, IGHVII-20-3, LRRD1, XKR5, BCL2L15,
TPTE2P2, RP11-551L14.4, MEFV, RP13-198D9.4, ZNF674, RP4-701O16.5, ZNF283, FFAR4, ASB18, TCF23, C5AR1, WDR97, LINC03042, BNIP3P37, CTRC, ZNF835, CTB-159G17.4, KCTD19, HMGB1P8, NPFFR1, SLC36A2, RP5-961K14.2, LDHBP1, RP11-809N15.3, ZNF843,
AC019109.1, EPHA10, RP11-586D19.1, RPS6P20, SLC19A4P, RP11-333E13.4, TLCD3B, IARS2P1, AC007347.1, RP11-624J6.2, CLNK, SWSAP1, ADAM29, FLJ42102, DIRAS2, CTB-159G17.3, ATP5F1EP2, MYT1L, PRND, ZNF90P3, CH17-60O17.11, IGHVII-44-2D, KRTAP9-6, CDH18, LRRC37A9P,
DACT3, PRAM1, CLEC3A, DRAXIN, FRRS1L, CATIP, AP006285.1, AP006285.2, ZIM3, RBM22P2, HSCB, MSANTD1, DHODH, RP11-566K19.12, SULT2A1, MTCO1P25, BCL2L14, APOC1P1, FRMPD3, DMBX1, WFDC8, RP1L1, CFAP74, YWHAQP5, VENTXP4,
PRR19, OR1AB1P, GP2, RP11-570L14.1, CDH17, ZNF969P, SLC28A2, AGMAT, RP11-2I17.1, PSMD10P2, SLC13A5, DNAJC5B, RP11-77H9.1, AC156455.2, SYT5, IZUMO1, ANKRD62, APOBEC3D, CYP3A43, RASGRP3, TTC16, C5AR2, VSIG1, IL12RB1, ZNF383,
ZNF556, TBC1D27P, IL40, CCDC198, DAND5, SVOP, NOS2P3, CTC-539A10.7, ZNF157, ACOXL, CFAP97D1, TMEM236, TRIM73, ITGA2B, PDE4C, AC129778.2, IGHVII-30-43, MTND1P10, CGAS, ZNF396, GSTT4, RBFOX3, SLC52A1, SYNPO2L, ZBTB8B,
ANXA13, IGHVII-23-1, TMEM213, AL049794.1, AC074019.2, CASP16P, KCNK3, AL365202.1, ANKS1B, CHRNB4, NCMAP, FBXW10, ATAD3C, AC009967.3, RP11-1016B18.1, ST18, RPLP0P2, SLC11A1, VENTX, SPMIP5, FAM9B, MINAR2, MED15P9, SPATA31A7, TLR10,
RP11-339B9.1, ERN2, WNT9B, ONECUT3, PDCD6IPP2, MTND4P35, ZNF665, CHST6, TBXA2R, TERB1, LGSN, RASL10B, FTLP6, USHBP1, FBXO43, ABCC6, SIGLEC11, SPACA6, GNG4, MORN3, SLC30A2, CRIPTO3, PNLIPRP1, WDR31, MYCBPAP,
RIMKLA, MDS2, AC073657.1, FGD5P1, RP11-231P20.2, AARD, TRPM8, RP5-1198O20.5, AC073065.3, RP1-217P22.2, SNTG1, CEP76, NYAP2, TSLIG3C, POLN, AC090154.1, MOG, FN3K, PNLIPP1, ZNF567, HCAR1, CHRNA7, SAG, TMEM169, C2orf92,
RP11-791G16.2, IYD, RPL29P25, CLEC4M, ZFR2, ZNF382, RP11-231P20.6, CTB-167G5.6, NSRP1, CCNB3P1, TBC1D30, FCAR, SLC36A3, RP11-1348G14.1, FCN1, C1orf167, MSH5, FAM153CP, PLA2G2C, CYP2B6, C16orf95, PRSS40A, ATCAY, ZNF554, ARL11
